# adenylylsulfate kinase activity

Organism: Aspergillus nidulans FGSC A4
Source: Gene Ontology annotations
Aspect: molecular function
Evidence codes: IBA biological aspect of ancestor; IEA electronic annotation; ISA sequence alignment

Catalysis of the reaction: adenosine 5'-phosphosulfate + ATP = 3'-phosphoadenylyl sulfate + ADP + H+.

Genes annotated directly (2):
- sC (sulfate adenylyltransferase): enables, IEA
- sD: enables, IBA; IEA; ISA PMID:9388296

Identifier: GO:0004020
Synonyms: adenosine-5'-phosphosulfate 3'-phosphotransferase activity; adenosine-5'-phosphosulphate 3'-phosphotransferase activity; adenylyl-sulfate kinase activity; adenylyl-sulphate kinase activity
Parent terms: is a kinase activity; is a phosphotransferase activity, alcohol group as acceptor
